# Obsessive-Compulsive Disorder

Organism: Homo sapiens
Source: Harmonizome dataset DisGeNET Gene-Disease Associations
Set type: disease
Association: gene-disease associations curated from genetic association studies
Measurement: genetic association by data aggregation from genome-wide association and other genetic association studies

An anxiety disorder characterized by recurrent, persistent obsessions or compulsions. Obsessions are the intrusive ideas, thoughts, or images that are experienced as senseless or repugnant. Compulsions are repetitive and seemingly purposeful behavior which the individual generally recognizes as senseless and from which the individual does not derive pleasure although it may provide a release from tension. (Experimental Factor Ontology, EFO_0004242)

Genes (236):
NUCB2, MED12, CHD2, KDM4C, ACAN, SLC35C1, GJB2, CDH9, HDC, IGF1, TRIO, CXCL8, SETD1A, MAPK1, POMC, AFF2, CYP19A1, DHDDS, NTRK2, CYFIP1, DLGAP1, P2RX7, GAPDH, PER1, OPRK1,
BTBD9, NTRK3, PGC, FCGR3B, DNM3, CRH, KCTD17, ADNP, NPY, EPHB2, CCL2, ESR1, PPP1R9B, PPIG, LTBP3, CHPT1, FMR1, SLC18A1, NKX2-1, OPN1SW, IL1B, CDK20, KMT2A, OCRL, SETD5,
PHIP, NOS1, LMX1A, BDNF, CNTNAP2, CRKL, RAD21, DRD1, COX8A, TYMS, TTC19, AUTS2, DLGAP3, SLC1A1, TBX1, DRD3, CCT6A, FGFR3, RYR3, MECP2, TAFA2, DNASE1L3, FKBP5, GOLGA8A, HTT,
DLG4, CHD7, GDNF, BCR, TOR1A, GRN, MAOA, HTR3D, IL1A, COMT, SCN3A, TXN, NPS, GATA3, TUBGCP5, EFNA5, LAMA1, CUX1, ESR2, FCGR3A, CNR1, SRI, DGKD, PCDH19, GCH1,
MTHFR, DRD4, CDH2, BAZ1B, MCF2L, CARMIL1, HTR1D, ACACA, HLA-DRB1, RBM45, OXTR, IL17A, ABO, EHMT1, TPH2, NCSTN, NFKBIL1, SPARC, LCT, SPRED2, MEIS2, SLC1A2, HOXB8, HCN4, MOG,
TCF20, PAH, C9orf72, HTR2C, KRT7, SLC20A2, KIF22, CLIP2, FOXP1, ELN, TAL1, PANK2, BMS1, HTR2A, SLITRK1, HIVEP1, EBPL, POGZ, CYP2C19, HDAC4, ADCK1, TLK2, HTR3E, PPM1D, HNRNPH2,
GPR135, SMC1A, DPF2, SLC6A4, HCFC1, ERCC2, OLIG2, NIPBL, ACTB, FOS, DISC1, GAD2, SLC22A3, PBX1, GTF2I, RFC2, LIMK1, NPSR1, CACNA1C, HTR2B, ARFGEF2, TNF, OMD, XK, NTF3,
HTR3C, COASY, GABRG2, CFP, UBE2A, UCP2, SLITRK5, SLC1A3, SRM, ARID2, IRAK1BP1, AQP6, PTEN, DISP1, TSPO, TRRAP, ARFGEF1, GRK3, HTR1A, LRP2, GRIK2, NOS1AP, GRIK3, SGCE, AKAP13,
HTR3B, POU1F1, PYCARD, PDE4D, CYP2D6, SEMA3E, GRIN2B, SMC3, GRM5, ATF7IP, OR2AG1, PRDX5, ALMS1, SLC6A3, PDLIM7, UBE3A, OPRM1, GTF2IRD1, OLIG1, SCLY, GABBR1, IL6, HTR3A, TBL2, MAP6,
IFNG, HTR1B, CLCN4, NECTIN1, CCKBR, ELK3, GRIA3, HDAC8, TPSG1, DRD2, PRSS3

Link: https://www.disgenet.org/browser/0/1/0/C0600104
